Adenosarcoma
Homo sapiens, Harmonizome dataset DISEASES Text-mining Gene-Disease Association Evidence Scores 2025

A carcinosarcoma that derives_from simultaneously or consecutively in mesodermal tissue and glandular epithelium. (Human Disease Ontology, DOID_1974)

Set type: disease
Association: gene-disease associations from automated text-mining of biomedical literature
Measurement: association by text-mining

Genes (119):
MME, JAZF1, CALD1, YWHAE, ZC3H7B, NUTM2A, PHF1, DICER1, MYOG, WT1, PGR, SUZ12, ESR1, NCOA2, TP53, MDM2, MED12, CD99, ARID1A, CDK4, BCORL1, MYOD1, CD99L2, GREB1, SMARCA4,
ATRX, CDC73, PTEN, CALB2, NCOA1, CD34, NUTM2B, BRD8, HMGA2, MYBL1, NCOA3, KRT7, KIT, MEAF6, PAX8, FOXL2, GNRH1, CDKN2A, MAPK8IP1, CYP19A1, CTNNB1, CCND1, SMARCB1, PPP2R1A, PDGFB,
PRR14L, SPECC1L, PIK3CA, PMS2, KRAS, SATB2, MB, MLH1, NTRK3, EWSR1, MSH6, BRCA1, KRT222, INSM1, MSH2, MBTD1, TLE1, SEC14L1, ALK, ARID1B, ZNF57, ANO1, HMGA1, NCAM1, MRPS18A,
MEIS1, SYP, TERT, AKT1, BRCA2, TSPAN31, NTRK1, ERBB2, FGFR2, NF1, PPFIA2, POLE, EZHIP, BCOR, SSX2, ATM, RTL9, ZFP64, ZNF462, BRAF, KRT20, GNRHR, PECAM1, COL1A1, PAX7,
CDH1, DCHS2, MTOR, TPM3, PDGFRA, LAMB4, GLI1, FANCA, KMT2C, BCL2, RET, KIF13A, CDX2, ROS1, PLAG1, PRLHR, PCGF1, SALL4, NUTM1
